microRNA set: 2022-03-05 00:00:00
Species: Homo sapiens
Database: miEAA, miRTarBase mature

microRNAs (13):
hsa-let-7e-5p, hsa-miR-217-5p, hsa-miR-30a-5p, hsa-miR-329-3p, hsa-miR-34a-5p, hsa-miR-362-3p, hsa-miR-3941, hsa-miR-4719, hsa-miR-603, hsa-miR-6076, hsa-miR-6797-3p, hsa-miR-6807-3p, hsa-miR-8485
